PMC8415912-DataSheet 1.docx-0-AKT2 AKT2
Homo sapiens, Enrichr library Rummagene kinases

Study: PMC8415912
Set type: gene sets mined from supplementary tables of open-access papers
Resource: https://rummagene.com/

Genes (33):
- ASXL1 (ASXL transcriptional regulator 1)
- BCL6 (BCL6 transcription repressor)
- BTK (Bruton tyrosine kinase)
- CCND1 (cyclin D1)
- CDKN1B (cyclin dependent kinase inhibitor 1B)
- CPA2 (carboxypeptidase A2)
- CTNNB1 (catenin beta 1)
- DIS3 (DIS3 exosome endoribonuclease and 3'-5' exoribonuclease)
- DYNC2H1 (dynein cytoplasmic 2 heavy chain 1)
- ETNK1 (ethanolamine kinase 1)
- FCGR3A (Fc gamma receptor IIIa)
- FCGR3B (Fc gamma receptor IIIb)
- GFI1 (growth factor independent 1 transcriptional repressor)
- HLA-DRB1 (major histocompatibility complex, class II, DR beta 1)
- HLA-DRB3 (major histocompatibility complex, class II, DR beta 3)
- HLA-DRB4 (major histocompatibility complex, class II, DR beta 4)
- HLA-DRB5 (major histocompatibility complex, class II, DR beta 5)
- IMPDH2 (inosine monophosphate dehydrogenase 2)
- KDM6A (lysine demethylase 6A)
- MLH1 (mutL homolog 1)
- NF1 (neurofibromin 1)
- NPM1 (nucleophosmin 1)
- NUDT15 (nudix hydrolase 15)
- PIK3CA (phosphatidylinositol-4,5-bisphosphate 3-kinase catalytic subunit alpha)
- RHOA (ras homolog family member A)
- RRM1 (ribonucleotide reductase catalytic subunit M1)
- SETBP1 (SET binding protein 1)
- SLCO1A2 (solute carrier organic anion transporter family member 1A2)
- SOS1 (SOS Ras/Rac guanine nucleotide exchange factor 1)
- STAG2 (STAG2 cohesin complex component)
- TCF3 (transcription factor 3)
- TP53 (tumor protein p53)
- USH2A (usherin)
